Organism: Mus musculus
Source: Gene Ontology annotations
Aspect: molecular function
Evidence codes: IEA electronic annotation; ISO sequence orthology

Genes annotated directly (1):
- Acat1 (acetyl-Coenzyme A acetyltransferase 1): enables, IEA; ISO

Further genes annotated to more specific terms (7):
- Hadhb (hydroxyacyl-CoA dehydrogenase trifunctional multienzyme complex subunit beta)
- Gcat
- Acaa1b (acetyl-Coenzyme A acyltransferase 1B)
- Acat3 (acetyl-Coenzyme A acetyltransferase 3)
- Acaa1a (acetyl-Coenzyme A acyltransferase 1A)
- Acat2 (acetyl-Coenzyme A acetyltransferase 2)
- Acaa2 (acetyl-CoA acyltransferase 2)

GO term: C-acetyltransferase activity
Catalysis of the transfer of an acetyl group to a carbon atom on the acceptor molecule.
Identifier: GO:0016453
Parent terms: is a acetyltransferase activity
Child terms with annotated genes: acetyl-CoA C-acetyltransferase activity (7); glycine C-acetyltransferase activity (1)
